# GO0090370 negative regulation of cholesterol efflux

Organism: Homo sapiens
Source: miEAA, miRWalk GO mature

microRNAs (5):
hsa-miR-28-5p, hsa-miR-331-3p, hsa-miR-335-5p, hsa-miR-877-5p, hsa-miR-92a-3p
